Organism: Homo sapiens
Source: Harmonizome dataset HMDB Metabolites of Enzymes
Set type: metabolite
Association: protein-metabolite associations by manual literature curation
Measurement: association by literature curation

Genes (30):
- DGAT2 (diacylglycerol O-acyltransferase 2)
- LIPF (lipase F, gastric type)
- CES1 (carboxylesterase 1)
- PNPLA3 (patatin like domain 3, 1-acylglycerol-3-phosphate O-acyltransferase)
- PLIN4 (perilipin 4)
- MGLL (monoglyceride lipase)
- LPL (lipoprotein lipase)
- MOGAT1 (monoacylglycerol O-acyltransferase 1)
- CPT1B (carnitine palmitoyltransferase 1B)
- MOGAT2 (monoacylglycerol O-acyltransferase 2)
- P4HB (prolyl 4-hydroxylase subunit beta)
- PNLIPRP2 (pancreatic lipase related protein 2 (gene/pseudogene))
- PNPLA2 (patatin like domain 2, triacylglycerol lipase)
- LIPA (lipase A, lysosomal acid type)
- LIPC (lipase C, hepatic type)
- LIPG (lipase G, endothelial type)
- APOC2 (apolipoprotein C2)
- PNLIP (pancreatic lipase)
- DGAT1 (diacylglycerol O-acyltransferase 1)
- PNLIPRP1 (pancreatic lipase related protein 1)
- PNPLA4 (patatin like domain 4, phospholipase and triacylglycerol lipase)
- LIPE (lipase E, hormone sensitive type)
- GPAT3 (glycerol-3-phosphate acyltransferase 3)
- CEL (carboxyl ester lipase)
- PLB1 (phospholipase B1)
- PNLIPRP3 (pancreatic lipase related protein 3)
- MTTP (microsomal triglyceride transfer protein)
- CPT2 (carnitine palmitoyltransferase 2)
- MOGAT3 (monoacylglycerol O-acyltransferase 3)
- CPT1A (carnitine palmitoyltransferase 1A)

Set: TG(18:0/18:1(9Z)/20:0)[iso6]
Link: http://www.hmdb.ca/metabolites/HMDB05402
